Organism: Homo sapiens
Source: ChEA3 tissue library, prostate
Content: genes co-expressed with the factor in samples of this tissue

Co-expressed genes (300):
ZNF628, IER5L, ZNF865, CARD19, ZNF787, SCAF1, MAP2K7, ANKRD9, ACTN4, SLX9, INPP5E, TIGD5, DOHH, NDOR1, CCNJL, CDKN2A, COMTD1, RBM42, DDA1, DRAP1, RIN1, TRMT1, PPP6R1, TMEM259, MAP1S,
RALY, SH3GL1, AP2A1, PITX1, LMF2, HGS, ZFYVE19, DUS3L, ERCC2, GTF2F1, PIN1, SCRIB, STX10, PIAS4, MED25, TOR4A, CARM1, REXO1, ACD, CENPB, DAPK3, GRWD1, TIMM29, ZNF768, SLC2A4RG,
UBTD1, OGFR, RGS19, IKBKG, EXOSC4, P2RY2, INAFM1, LRP10, NFKBIB, PCSK1N, TKT, ASB6, SIRT6, RRP1, UBALD2, AJUBA, DCAF15, EPS8L2, PNPLA2, FBXW5, LAMA5, ERF, CDC42EP1, POLRMT, LRFN4,
ADRM1, POLD1, BAX, ARHGEF18, CDC34, SNX8, CACTIN, SART1, ZC3H18, MIGA2, BCL9L, LHB, LRWD1, CAPN1, ZNF282, SPHK1, SETD1A, ZGPAT, CEBPB, TBL3, ZNF503, MAPK7, PPP1R26, DPP9, PLCD3,
NCLN, ZNF219, IKBKGP1, CDC37, DDRGK1, NELFB, NOSIP, DAB2IP, NFKBIL1, TYSND1, ATXN2L, CDCA4, TGFB1, MVD, SIRT7, GIPC1, HOMER3, RAVER1, PKN3, CNOT3, DHX38, SHARPIN, MAP3K10, NACC1, DYNC2I2,
NIBAN2, NAGS, AKT1S1, CSNK1G2, CC2D1A, FANCA, SIRPA, PXN, CTD-2135J3.4, FZR1, SLX1A, BCAR1, CCDC137, CDT1, SPINDOC, CTDP1, CTB-50L17.10, TAP2, DHX37, KHSRP, MAF1, CLCN7, MMP14, CHMP1A, TMEM161A,
MBD3, ZNF598, CENPT, RABL6, CBARP, NDUFA11, MVK, SBF1, SLC4A11, TMUB1, BORCS8-MEF2B, MGAT4B, LIME1, TRAF2, PLIN3, PHF19, GTF3C5, EIF3G, ABHD17A, RCCD1, GLIS2, SLC27A4, FBXO2, PPP1R13L, ATG9A,
KMT5C, PPP1R37, CMIP, KRI1, CTD-2105E13.6, NOTCH1, MED15, OSBP2, ABCA7, ORAI1, RCE1, AGPAT2, CTB-60B18.23, FJX1, ABHD15, AIFM2, INTS1, AP5B1, PSMF1, TBC1D2, ZNF385A, AGRN, UBXN6, URM1, RAB11B,
LY6E, ZNF668, TAF1C, FIZ1, TMEM132A, PXDC1, HSPBP1, TFE3, DNM2, MAP2K2, NR1H2, GTPBP3, INO80B, CTSD, CHADL, EIF3CL, NOC4L, NUP62, LRRC8E, MCM5, ANAPC2, POLG, TRMT61A, JOSD2, MGAT1,
PTBP1, MST1R, FDX2, CARD10, SLC9A3, PLEC, ZNF574, SAMD10, CGB7, NOG, MRTFA, CCDC124, SLC75A1, PPP2R3B, LMNB2, MTCL1, PNPLA6, RPS6KA4, MEX3D, CTB-60B18.10, PPAN, TCOF1, EIF6, EPHA2, TRIM47,
CASKIN2, PLXNA1, EPB41L1, IGF2BP2, INF2, IRF2BP1, NR2F6, SLC7A5, BRMS1, ANO8, FSCN1, NTF4, GRN, PLEKHH3, FBXL19, CCDC85B, PRKCSH, TP53I13, HGH1, LMTK3, GLI4, TPD52L2, DNAJC5, ESS2, BAK1,
DHX34, SSNA1, BBLN, RTEL1, PLEKHG3, SPOUT1, ZNF784, NDUFS8, CORO6, C11orf68, CEP170B, TRADD, DDX54, APBA3, RNF40, ARL4D, NMT1, ATP13A5, RPUSD1, HTRA2, SLC2A6, DDX27, TNIP2, CTB-60B18.22, COTL1

Transcription factor: ZNF579 (zinc finger protein 579)
